Set: sgo1
Organism: Homo sapiens
Source: Harmonizome dataset GeneRIF Biological Term Annotations
Set type: biological term
Association: gene-biological term associations from literature-supported statements describing functions of genes
Measurement: association by literature curation

Genes (8):
AURKB BUB1 CBX5 INCENP NEK2 PLK1 PPP2R2A SGO1
